# protein K63-linked ubiquitination

Organism: Aspergillus nidulans FGSC A4
Source: Gene Ontology annotations
Aspect: biological process
Evidence codes: IBA biological aspect of ancestor; IEA electronic annotation

A protein ubiquitination process in which a polymer of ubiquitin, formed by linkages between lysine residues at position 63 of the ubiquitin monomers, is added to a protein. K63-linked ubiquitination does not target the substrate protein for degradation, but is involved in several pathways, notably as a signal to promote error-free DNA postreplication repair.

Genes annotated directly (4):
- ANIA_03644 (E2 ubiquitin-conjugating protein MMS2): involved in, IBA
- ANIA_08702 (E2 ubiquitin-conjugating protein UBC13): involved in, IBA
- hulA: involved in, IEA
- ANIA_06906 (E3 ubiquitin-protein ligase PRP19): involved in, IEA

Identifier: GO:0070534
Synonyms: protein K63-linked polyubiquitination
Parent terms: is a protein polyubiquitination
